Organism: Homo sapiens
Source: GTRD 20.06
Method: at least one ChIP-seq meta-cluster of the factor in the promoter, -1000 to +100 bp from the transcription start site

Bound genes (581):
HOXA3, AC011498.1, G6PC3, GBA1, C17orf58, RRM2B, STT3B, LOC646012, CNRIP1, NPAS1, NCDN, RFTN1, ENSG00000280671, NUF2, TUBGCP5, IMPA1, TENT5C, MGARP, ZNF555, PSMC3, AC009133.4, ZEB2, C5orf15, NDUFAF3, CSNK1D,
ZNF335, UBE2L3, TM9SF4, FGD6, ING1, ENSG00000270607, OSGEP, AL358933.1, ALG1, MAZ, CDK5RAP2, USP31, ASH1L, ENSG00000267314, TFPT, ENSG00000215790, VEZT, ENSG00000246250, SLC25A32, PTGES3, AUP1, VAMP1, ENSG00000279901, ENSG00000260927, FAM21EP,
RAG1, WFDC3, Z82244.2, ENSG00000258325, MTUS1, ZNF684, SRRM2, TFCP2, RPL29, GTF2H1, PEF1, INTS14, AL592431.1, KLHL9, MARCHF7, AC113398.2, WASHC2A, MMACHC, HTRA2, MKKS, SYCE2, ISLR2, XTBD1, PAICS, ENSG00000268061,
MRPS34, SLC60A2-DT, AL049648.1, AKIRIN2, ENSG00000245322, STK35, REV1, GIHCG, MIR4727, ZSCAN31, ENSG00000258311, ZNF276, SPNS1, FAT3, NMNAT1, ABCF1, SSU72, YWHAZ, TMEM260, MTERF4, DCAF13, RNVU1-14, FAM133B, ZBTB20, AC009403.2,
NAV2, SNRPC, RNU6-1039P, RPS7, HOXA-AS3, PIERCE1, PHKA2, ZNF565, AP2A1, PAXIP1, DALRD3, INTS13, CREB3L2-AS1, ANKLE2, BUD13-DT, AL162311.3, ZSCAN30, GSTCD, SDAD1, BRWD1, LINC01775, SLC41A2, MARCHF6, CCBE1, SRCAP,
FNDC3A, SLC25A53, TARS2, MTIF2, ZFP30, SLC31A1, COASY, KCTD7, ASCC1, ARID1A, TTC32, SMAD4, FLI1, ZNF3, RPS17P6, AL161937.1, TTC5, ENSG00000226864, EPHA4, ENSG00000235647, H2AZ1, ENSG00000267001, POC1A, STARD10, AC009961.1,
PTPN2, CWF19L1, TMEM79, TRAF6, C12orf76, ENSG00000271991, DLC1, AC004908.2, EPCIP-AS1, ENSG00000261832, RPL36AL, ZNF271P, AC245014.3, VPS9D1, PAPOLG, TIMM9, FAM227B, BRPF1, NOSIP, GARNL3, ZFP82, TOP3B, ERAP1, GABARAP, ZKSCAN8,
ENSG00000273537, MIR7-3, GCHFR, SLC60A2, TBPL1, JPX, ZFPL1, HDGFL2, GLB1L, ENSG00000254929, MIR615, CCDC88A, ENSG00000188002, NTMT1, PARN, VPS33A, NDUFA11, UBE2S, NCAPH2, AC112907.1, PPP2R3B, ENSG00000246263, ITGA7, TIMM21, INTS12,
CARS2, HPS5, SEC22B, ENY2, SMG5, ENSG00000154874, HCG27, DSTYK, ENSG00000259843, CTPS1, CCT6B, KIAA0319L, RUMY1, SMAD1, TTBK2, LOC392266, CDC27, DCAF7, AP1G1, BLOC1S1, AL512791.1, STK16, CCDC163, FBXO15, CREM,
CSNK1G2, DNAJB6, MRPS14, GPANK1, PRRC2A, ENSG00000258957, VPS13B-DT, RFC4, WBP4, TPI1P2, SUOX, UBC, KPTN, ITFG2-AS1, PPP2R5C, EFCAB7, MIR7-3HG, ANXA6, AC006148.1, MAP3K7, NDUFS7, ATAD2, PDE8A, CALM2, ID1,
DTWD1, AL662844.4, ATP13A1, KDSR-DT, C12orf43, BASP1, FHL1P1, VPS51, TAGLN2, ENSG00000245958, MXD4, TAF15, PRDM6, NUP155, TCF3, LAMP1, NFIB, CENPF, ENSG00000261067, PPP6R3, MRPS2, NME5, RPL32P3, NFIA-AS1, IFTAP,
KLRK1-AS1, KAT5, TTC1, RANBP3L, ZEB1-AS1, VPS13B, LRRIQ1, PRDM6-AS1, RPS26, AURKAIP1, ENSG00000223508, MSLNL, ENSG00000276784, KCTD9, CSNK2B, AC114488.3, SLC15A1, HOXB3, MAPK4, COLGALT2, ENSG00000259943, ZKSCAN2, ENSG00000280331, BASP1-AS1, HDLBP,
MIR5695, LTBP4, ZCRB1, AC002310.2, SMG8, SCYL3, MED21, MRPL39, COMMD4, ALKBH3, DRG2, POT1, AL732314.6, BAX, PHF1, MARCHF6-DT, NEURL2, BUD13, C1orf174, ITGB3BP, AL049794.2, ZNF689, AC124067.1, RMND1, ENSG00000159216,
DCPH1, HOXC4, ENSG00000226580, SNTA1, LOC105370103, ZNF529, AL133551.1, FASTKD5, ENSG00000215838, AC011815.1, TSPAN19, LINC01275, SEC62, ZEB2-AS1, RBBP7, ENSG00000267321, ZNF576, SSU72-AS1, DHH-AS1, POLR3C, NOP16, VMAC, RNU12, THAP1, KDSR,
PPHLN1, IRGQ, CLN3, ENSG00000235790, GARIN5A, ZNF420, TMEM248, LPCAT3, ALDH9A1, ATP6V0D1-DT, EXOSC2, DPP8, PAXBP1, LMF2, UBOX5, SRGAP2C, MIR194-1, RUMY2, HMGA2, AC008608.2, ZC3H6, CDCA5, FERRY3, DVL2, RN7SL446P,
Z93241.1, AC023509.3, AAAS, AC084211.1, SIX5, ABCD3, ENSG00000255568, ZSCAN16-AS1, LINC01132, P3H1, ENSG00000275198, PDZD8, NR2F1-AS1, KIAA1586, TMEM263, SLC25A6, AC034102.3, KIAA0586, OR2I1, ENSG00000230124, ENSG00000262879, AC008507.2, DPP9, SLX4IP, PLAU,
CRY1, PDE4DIP, EME2, ENSG00000250629, NDUFC2-KCTD14, CWC25, KTN1, ZKSCAN5, CACYBP, NUB1, METTL15, MED11, OSGIN2, SRGAP2, RBM33, MRPL13, DCP1A, SMARCD2, EXD2, AC080013.3, CDC42EP4, EMSY, KCTD5, CEP120, GLI3,
IFT88, NOL6, RPL11, NCAM1, TARBP2, PEX39, ENSG00000158169, ZKSCAN2-DT, ENSG00000256861, APEX1, RNVU1-15, ENC1, EMSY-DT, CDC42SE1, WDR45, RCBTB2, NDUFS3, GALNTL5, NDUFB1, SLC39A3, ENSG00000249112, ENSG00000274430, ICE1, REXO4, FKBP15,
TMEM263-DT, EFHC1, CDCA2, ZNF688, FGFR1OP2, H4C3, DNTTIP1, HOXA9, GTF2IP12, ENSG00000267740, KRT13, ARFGAP3, CPSF2, MPHOSPH9, ZNF596, FCHSD2, ENSG00000258711, AL157813.1, ZBTB5, EIF2D, ZNF76, POLDIP3, VDAC1, CEP85, CNPY3,
GNG12-AS1, ZNF382, TMEM101, MGAT2, RND1, CFAP20, RAD51AP1, RBM33-DT, SLC24A1, UBE2Q1, TSC22D4, ENSG00000224897, ELF1, DYNC2I2, PRPF31, NCAM1-AS2, MBTPS2, RDUR, PRKG1, ZNF599, ADSL, FXR1, DNAJB1, SEPTIN2, TNPO3,
RPL37, SRRM2-AS1, EXOSC3, MTRFR, AL157392.3, AP1M1, NUDCD1, ENSG00000261215, LINC01003, MTF2, MIR5188, ENSG00000277444, KIAA0319, CDK5RAP1, RGS5, ENSG00000273269, SRRM5, NRP1, CPVL, GLIS1, SRSF1, KDM5C, SRRT, TM7SF3, LIMA1,
NDUFC2, EMC10, PRR14, MTBP, NR2F1, SLC9A1, ATP6V0D1, ZMPSTE24, BRF2, NELFE, RCOR3, TMEM94, NSUN3, PPAT, LINC01091, CBX4, TAFAZZIN, GOLGA3, LZIC, NOLC1, KBTBD4, GNB2, AC015849.2, ZNF175, TP53BP2,
ZDHHC17, Y_RNA, SLC25A28, BAP1, DNAJB12, C1orf50, PHF7, TRDMT1, TACO1, ZEB1, PCBP2, BCAS2, LRP6, ARAP1, NAGPA, ENSG00000283580, PSMD8, GABPB2, HOXB-AS3, VPS50, CTSA, ENSG00000263020, RIC8B, LOC127814295, ATE1,
LOC730098, VIM, TXLNA, SKIC2, VLDLR-AS1, DHFR2

Factor: OVOL3 (ovo like zinc finger 3)
